microRNA: hsa-miR-423-5p (part 2 of 3)
Species: Homo sapiens
Database: DIANA-TarBase v9

Targets supported by HITS-CLIP, PAR-CLIP, continued:
ADGRE5, ADGRF1, ADGRG1, ADGRG6, ADGRL1, ADIPOR2, ADISSP, ADK, ADM2, ADNP, ADNP2, ADO, ADORA1, ADPRS, ADRA2B, ADRB1, ADRB2, ADRM1, AEBP2, AFAP1, AFDN, AFF1, AFF3, AFF4, AFMID,
AGAP1, AGAP2, AGAP3, AGFG2, AGO1, AGO3, AGO4, AGPAT1, AGPAT3, AGR2, AGRN, AGTRAP, AHCTF1, AHCY, AHCYL1, AHDC1, AHNAK2, AHSA1, AIF1L, AIFM2, AIMP2, AIP, AJAP1, AJM1, AJUBA,
AK4, AKAP1, AKAP11, AKAP12, AKAP13, AKAP6, AKAP8, AKIRIN1, AKIRIN2, AKNA, AKT1, AKT1S1, AKT2, ALAD, ALAS1, ALDH16A1, ALDH18A1, ALDH1B1, ALDH2, ALDH3B1, ALDH4A1, ALDH5A1, ALDH6A1, ALDH9A1, ALDOA,
ALG1, ALG10B, ALG3, ALKBH5, ALMS1, ALS2, AMBRA1, AMD1, AMER1, AMFR, AMMECR1L, AMOTL1, AMOTL2, AMPD2, ANGEL1, ANKHD1-EIF4EBP3, ANKIB1, ANKRA2, ANKRD11, ANKRD12, ANKRD13D, ANKRD17, ANKRD27, ANKRD28, ANKRD33B,
ANKRD40, ANKRD52, ANKS1A, ANKS6, ANKZF1, ANLN, ANO1, ANP32A, ANP32B, ANP32E, ANPEP, ANTXR1, ANXA11, ANXA6, AOC2, AP1B1, AP1G1, AP1G2, AP1M1, AP1S2, AP2A1, AP2B1, AP2M1, AP3M1, AP3M2,
AP3S2, AP4E1, AP5M1, AP5S1, AP5Z1, APBA1, APBB2, APBB3, APC2, APEX1, APEX2, APH1A, API5, APLP1, APLP2, APOBEC3C, APOOL, APP, APRT, APTX, AQR, AR, ARAF, ARAP1, ARAP3,
ARCN1, ARF1, ARF3, ARFGAP2, ARFGEF2, ARFGEF3, ARFIP2, ARHGAP1, ARHGAP17, ARHGAP18, ARHGAP23, ARHGAP26, ARHGAP27, ARHGAP29, ARHGAP30, ARHGAP31, ARHGAP32, ARHGAP33, ARHGAP35, ARHGAP39, ARHGAP5, ARHGDIA, ARHGEF10, ARHGEF11, ARHGEF16,
ARHGEF17, ARHGEF18, ARHGEF19, ARHGEF25, ARHGEF39, ARHGEF7, ARID1A, ARID1B, ARID2, ARID3A, ARID3B, ARID4B, ARID5B, ARIH1, ARIH2, ARK2C, ARK2N, ARL1, ARL2BP, ARL4D, ARL5B, ARL6IP4, ARMC5, ARMC6, ARMC7,
ARMC8, ARMCX5-GPRASP2, ARNT, ARNT2, ARPC2, ARPC4, ARPC5, ARPP19, ARRB1, ARRB2, ARRDC1, ARRDC3, ARRDC4, ARSA, ARSK, ASAP1, ASB1, ASB13, ASB6, ASCC2, ASCC3, ASF1B, ASH1L, ASH2L, ASPHD1,
ASPNAT, ATAD2, ATAD2B, ATAD3B, ATAT1, ATE1, ATF2, ATF4, ATF6, ATF6B, ATF7IP, ATG12, ATG13, ATG2A, ATG4B, ATG4D, ATG7, ATG9A, ATG9B, ATL3, ATM, ATMIN, ATN1, ATOSB, ATP11A,
ATP11B, ATP13A1, ATP13A2, ATP1A1, ATP1A2, ATP1A3, ATP1B3, ATP2A2, ATP2A3, ATP2B1, ATP2B4, ATP2C1, ATP5F1A, ATP5F1B, ATP5F1D, ATP5MC3, ATP5MJ, ATP6AP1, ATP6AP2, ATP6V0A1, ATP6V0A2, ATP6V0B, ATP6V0C, ATP6V0D1, ATP6V0E1,
ATP6V1A, ATP6V1B2, ATP6V1C1, ATP6V1F, ATP8B2, ATP9A, ATRIP, ATRN, ATRX, ATXN1, ATXN1L, ATXN2, ATXN2L, ATXN7L1, ATXN7L2, ATXN7L3, ATXN7L3B, AUP1, AURKAIP1, AURKB, AUTS2, AVL9, AXIN1, AXIN2, B3GALNT1,
B4GALNT1, B4GALNT4, B4GALT1, B4GALT2, B4GALT3, B4GALT5, B4GALT7, BABAM2, BACE1, BACE2, BACH2, BAG1, BAG4, BAG5, BAG6, BAHCC1, BAHD1, BAP1, BAX, BAZ1A, BAZ1B, BBC3, BBS2, BBX, BCAM,
BCAP31, BCAR1, BCAR3, BCAS3, BCAT2, BCKDK, BCL11B, BCL2L1, BCL2L11, BCL2L13, BCL2L2, BCL6, BCL7A, BCL7B, BCL9, BCL9L, BCLAF1, BCOR, BDP1, BECN1, BEND3, BFAR, BHLHE40, BICD1, BICD2,
BICRAL, BIRC5, BIRC6, BIVM-ERCC5, BKGD, BLM, BLMH, BLOC1S2, BLTP1, BLTP2, BLTP3A, BLTP3B, BLVRB, BMAL1, BMAL2, BMF, BMI1, BMP2, BMP2K, BMP4, BMP8B, BMPR2, BMS1, BNIP2, BOLA3,
BORCS5, BPNT2, BPTF, BRAF, BRCA1, BRD1, BRD10, BRD2, BRD3, BRD4, BRD7, BRF1, BRF2, BRI3BP, BRK1, BRPF1, BRPF3, BRSK2, BRWD1, BRWD3, BSDC1, BSG, BSN, BTBD1, BTBD10,
BTBD3, BTBD7, BTBD9, BTF3, BTG1, BTG2, BTG3, BTN3A1, BTRC, C11orf24, C11orf68, C14orf132, C19orf12, C19orf47, C1orf198, C1orf56, C1QL1, C22orf39, C2CD2, C2CD2L, C2CD3, C2orf68, C5orf15, C5orf22, C5orf24,
C6orf132, C6orf89, C8orf58, C8orf76, CA11, CA2, CA5B, CABIN1, CABLES2, CACNA1B, CACNA1E, CACNA1G, CACNA2D2, CACNB2, CACNG4, CACUL1, CAD, CALCOCO2, CALHM2, CALM1, CALM2, CALR, CALU, CAMK1D, CAMK2G,
CAMK2N1, CAMK2N2, CAMK4, CAMKK1, CAMKK2, CAMSAP1, CAMSAP2, CAMTA2, CAND1, CANT1, CANX, CAP2, CAPN1, CAPN15, CAPN2, CAPN5, CAPN7, CAPRIN1, CAPZA1, CAPZA2, CAPZB, CARD10, CARHSP1, CARM1, CARMIL1,
CARMIL2, CASC3, CASK, CASKIN2, CASP2, CASTOR2, CASZ1, CAVIN1, CBFA2T2, CBL, CBLB, CBLL1, CBX2, CBX4, CBX5, CBX6, CBY1, CC2D1A, CCAR2, CCDC117, CCDC142, CCDC34, CCDC47, CCDC50, CCDC6,
CCDC80, CCDC85C, CCDC9, CCDC92, CCN2, CCNA2, CCNB1, CCND1, CCND2, CCND3, CCNDBP1, CCNF, CCNI, CCNJ, CCNK, CCNL2, CCNT2, CCSER1, CCSER2, CCT5, CCT6A, CCT7, CD151, CD164, CD200,
CD276, CD2AP, CD2BP2, CD320, CD44, CD53, CD59, CD68, CD81, CD83, CD99L2, CDAN1, CDC123, CDC16, CDC23, CDC25A, CDC25B, CDC27, CDC34, CDC42, CDC42BPA, CDC42EP1, CDC42EP4, CDC42SE1, CDC50B,
CDC5L, CDC6, CDC73, CDCA2, CDCA4, CDCA7, CDCA8, CDCP1, CDH1, CDH2, CDH24, CDH3, CDIN1, CDIPT, CDK10, CDK12, CDK13, CDK16, CDK18, CDK20, CDK5R1, CDK5RAP2, CDK6, CDK9, CDKN1A,
CDON, CDR2L, CDS2, CDT1, CECR2, CELF1, CELSR1, CELSR2, CELSR3, CEMIP2, CENPB, CENPF, CENPM, CENPN, CENPQ, CEP104, CEP164, CEP170B, CEP192, CEP20, CEP350, CEP41, CEP68, CEP85, CEP89,
CEP95, CEP97, CEPT1, CERCAM, CERK, CERS2, CERS6, CETN2, CFAP97, CFL2, CHAC1, CHD1, CHD2, CHD3, CHD4, CHD5, CHD6, CHD7, CHD8, CHERP, CHKA, CHLSN, CHMP1A, CHMP1B, CHMP2A,
CHMP3, CHMP4B, CHMP7, CHP1, CHPF, CHPT1, CHRAC1, CHRNB1, CHST11, CHST15, CHST3, CHTF18, CHTF8, CIC, CILK1, CISH, CIT, CITED2, CIZ1, CKAP2L, CKAP5, CKB, CKMT1A, CLASP1, CLASRP,
CLCC1, CLCN5, CLCN7, CLEC16A, CLIC1, CLIP1, CLIP2, CLK2, CLMN, CLN3, CLOCK, CLP1, CLPB, CLPTM1, CLPTM1L, CLSPN, CLSTN1, CLSTN3, CLTB, CLTC, CLU, CLUH, CMAS, CMIP, CMTM3,
CMTM7, CNBP, CNDP2, CNIH1, CNIH4, CNN2, CNN3, CNNM1, CNNM2, CNNM3, CNOT1, CNOT11, CNOT12, CNOT2, CNOT3, CNOT4, CNOT6, CNOT6L, CNOT8, CNOT9, CNP, CNPPD1, CNPY2, CNTNAP1, CNTNAP2,
CNTROB, COG1, COG2, COIL, COL18A1, COL1A1, COL25A1, COL4A2, COL5A2, COL6A1, COL6A2, COLGALT1, COMMD5, COMMD7, COPA, COPE, COPG1, COPS2, COPS3, COPS7B, COQ4, COQ8A, COQ9, CORO1A, CORO1C,
CORO7, CORO7-PAM16, COTL1, COX10, COX19, COX20, COX5B, COX6B1, COX8A, CPA4, CPD, CPEB4, CPLANE1, CPLX1, CPM, CPNE1, CPQ, CPS1, CPSF1, CPSF4, CPSF6, CPSF7, CPT1A, CPT2, CPTP,
CRACR2A, CRAMP1, CREB1, CREB3L1, CREBBP, CREBL2, CREBRF, CREG1, CRIM1, CRKL, CRLF3, CRTAP, CRTC1, CRTC3, CRY2, CRYBG1, CS, CSDE1, CSF1, CSF3, CSNK1A1, CSNK1D, CSNK1E, CSNK1G1, CSNK1G2,
CSNK2A1, CSNK2B, CSPP1, CSRNP1, CSRNP2, CSRNP3, CSRP1, CST3, CSTF1, CSTPP1, CTBP1, CTC1, CTCF, CTDNEP1, CTDP1, CTDSP1, CTDSP2, CTDSPL2, CTIF, CTNNA1, CTNNB1, CTNND1, CTNS, CTPS1, CTPS2,
CTSA, CTSD, CTSF, CTTN, CTTNBP2, CTTNBP2NL, CTXN1, CUEDC1, CUEDC2, CUL1, CUL2, CUL4B, CUL7, CUTA, CX3CL1, CXADR, CXCL16, CXXC1, CYB561, CYB561A3, CYB5D1, CYB5R5, CYCS, CYFIP1, CYLD,
CYP26B1, CYP2S1, CYTH2, DAAM1, DAAM2, DAB2IP, DAD1, DAG1, DAGLA, DAP3, DAPK1, DAXX, DAZAP1, DAZAP2, DBN1, DBNDD1, DBNDD2, DBNL, DCAF1, DCAF11, DCAF15, DCAF16, DCAF4, DCAF7, DCAF8,
DCAKD, DCBLD2, DCHS1, DCK, DCP2, DCTD, DCTN1, DCTN4, DCTN5, DDAH1, DDAH2, DDB1, DDB2, DDHD1, DDHD2, DDI2, DDIT4, DDOST, DDR1, DDX17, DDX19A, DDX24, DDX28, DDX39A, DDX39B,
DDX3X, DDX3Y, DDX42, DDX46, DDX49, DDX5, DDX54, DDX56, DDX6, DDX60, DEDD, DEF8, DEGS1, DEGS2, DENND11, DENND1A, DENND2B, DENND4B, DENND5A, DENND5B, DENND6B, DEPDC5, DERL1, DESI1, DFFA,
DGAT1, DGCR2, DGCR8, DGKD, DGLUCY, DGUOK, DHCR24, DHCR7, DHODH, DHPS, DHRSX, DHTKD1, DHX15, DHX30, DHX34, DHX35, DHX37, DHX38, DHX40, DHX57, DHX8, DHX9, DICER1, DIDO1, DIP2B,
DIP2C, DIRAS1, DIS3L2, DISP2, DKK1, DLAT, DLG1, DLG4, DLG5, DLGAP4, DLST, DLX3, DMD, DMPK, DMTN, DMWD, DNAAF5, DNAJA1, DNAJB1, DNAJB12, DNAJB14, DNAJB2, DNAJB9, DNAJC14, DNAJC21,
DNAJC27, DNAJC5, DNAJC6, DNHD1, DNM1, DNM2, DNMBP, DNMT1, DNMT3A, DOCK1, DOCK5, DOCK6, DOCK7, DOK4, DOK6, DOLK, DOLPP1, DOT1L, DPAGT1, DPF2, DPH1, DPM2, DPM3, DPP3, DPP9,
DPY19L4, DPYSL2, DPYSL3, DPYSL5, DRG2, DROSHA, DSC2, DSCAM, DSCC1, DSE, DSP, DST, DSTYK, DTD2, DTL, DTNB, DTX2, DTX4, DUSP1, DUSP10, DUSP16, DUSP2, DUSP3, DUSP4, DUSP5,
DUSP6, DUSP7, DUSP8, DUT, DVL1, DVL2, DVL3, DYM, DYNC1H1, DYNC1LI1, DYNC2I2, DYNLL2, DYNLRB1, DYRK1A, DYRK1B, DYRK2, DYSF, DZIP3, E2F1, E2F2, E2F3, E2F4, E2F7, E2F8, EARS2,
ECE1, ECEL1, ECSIT, EDARADD, EDC3, EDC4, EDEM1, EDEM2, EDRF1, EEF1A1, EEF1A2, EEF2, EEF2K, EEFSEC, EEIG1, EFCAB11, EFHD2, EFL1, EFNA1, EFNA2, EFNB2, EFR3A, EFTUD2, EGFL7, EGFR,
EGR4, EHBP1L1, EHD1, EHD2, EHD4, EHMT1, EHMT2, EID1, EIF1, EIF1AD, EIF2A, EIF2AK1, EIF2B1, EIF2S1, EIF3A, EIF3B, EIF3CL, EIF3D, EIF3G, EIF3H, EIF4A1, EIF4A3, EIF4E2, EIF4EBP1, EIF4EBP2,
EIF4ENIF1, EIF4G1, EIF4G2, EIF4G3, EIF5A, EIF5B, ELAC2, ELAPOR1, ELAVL1, ELF3, ELF4, ELFN2, ELK1, ELK3, ELK4, ELL, ELL2, ELMOD2, ELOA, ELOF1, ELOVL1, ELOVL5, ELP1, ELP3, ELP5,
EMB, EMC1, EMC10, EMC6, EMC9, EML4, EMP1, EMP2, EMP3, EMSY, ENAH, ENC1, ENDOD1, ENHO, ENO1, ENO2, ENPP5, ENSG00000198211, ENSG00000241489, ENSG00000249209, ENSG00000250644, ENSG00000254692, ENSG00000256349, ENSG00000258529, ENSG00000260272,
ENSG00000263020, ENSG00000270299, ENSG00000284292, ENSG00000285304, ENSG00000285404, ENTPD6, ENTR1, ENTREP3, EP300, EP400, EPB41L1, EPB41L4B, EPC1, EPDR1, EPG5, EPHA1, EPHA2, EPHA4, EPHB2, EPHB4, EPHX1, EPM2AIP1, EPN1, EPN2, EPN3,
EPOR, EPPK1, EPRS1, EPS15L1, EPS8, ERAL1, ERAP1, ERBB2, ERBB3, ERBIN, ERC1, ERCC1, ERCC4, ERCC6, ERCC6L2, ERF, ERGIC1, ERH, ERI2, ERI3, ERLIN1, ERMP1, ERN1, ERO1A, ERP44,
ERV3-1, ESCO2, ESPL1, ESRP2, ESRRA, ESS2, ESYT2, ETF1, ETNK1, ETS2, ETV3, ETV5, ETV6, EVC, EVI5L, EWSR1, EXOC4, EXOC5, EXOC7, EXOC8, EXOSC10, EXOSC5, EXT1, EXTL3, EYA1,
EZH2, F11R, FADS2, FAF1, FAF2, FAM107B, FAM111B, FAM120A, FAM131A, FAM131C, FAM149B1, FAM168A, FAM168B, FAM171A1, FAM171B, FAM193A, FAM193B, FAM20B, FAM20C, FAM217B, FAM222B, FAM234B, FAM241B, FAM32A, FAM53B,
FAM8A1, FAM91A1, FANCA, FANCM, FARP2, FARSA, FARSB, FASN, FASTKD2, FASTKD4, FASTKD5, FAT1, FBH1, FBLIM1, FBN1, FBN2, FBRS, FBRSL1, FBXL14, FBXL16, FBXL17, FBXL18, FBXL19, FBXL20, FBXO21,
FBXO22, FBXO28, FBXO3, FBXO30, FBXO41, FBXO42, FBXO44, FBXO45, FBXO46, FBXO7, FBXW2, FBXW4, FBXW8, FCGBP, FCHO2, FCHSD1, FCHSD2, FEM1A, FEM1C, FERMT1, FERMT2, FES, FEZ2, FGD1, FGD4,
FGFR1, FGFR2, FGFR3, FGFRL1, FHDC1, FHIP1B, FHIP2B, FHOD1, FIBCD1, FITM2, FKBP10, FKBP1A, FKBP4, FKBP5, FKTN, FLAD1, FLCN, FLII, FLNB, FLNC, FLOT1, FLOT2, FLRT2, FLT4, FLYWCH1,
FMNL1, FMNL3, FMR1, FNBP1, FNBP4, FNDC3A, FNDC3B, FNIP1, FOCAD, FOSB, FOXC1, FOXF1, FOXJ2, FOXJ3, FOXK1, FOXK2, FOXL2, FOXM1, FOXN2, FOXO1, FOXP1, FOXP2, FOXP4, FRAS1, FRAT2,
FRMD5, FRMD6, FRS2, FRY, FSCN1, FSTL1, FSTL3, FTO, FTSJ1, FUBP1, FUBP3, FURIN, FUS, FXR2, FYCO1, FZD1, FZD4, FZD5, FZD8, FZR1, G3BP1, G3BP2, G6PD, GAA, GAB2,
GABARAP, GABARAPL1, GABBR1, GABPB1, GABPB2, GADD45GIP1, GAK, GALK2, GALNS, GALNT10, GALNT6, GAN, GANAB, GAPDH, GAPVD1, GAREM1, GARRE1, GART, GAS2L1, GAS6, GATA2, GATA3, GATAD2A, GATAD2B, GBA2,
GBF1, GCC2, GCN1, GDA, GDI1, GDPD5, GEMIN4, GFAP, GFOD1, GFPT1, GFPT2, GGA2, GGCX, GID8, GIGYF1, GIGYF2, GIT1, GIT2, GJA1, GJC1, GLB1, GLB1L2, GLCCI1, GLCE, GLG1,
GLI2, GLIPR2, GLIS2, GLMP, GLS, GLT8D1, GLUD1, GLYR1, GMPS, GNA12, GNA13, GNAI2, GNAI3, GNAO1, GNAS, GNB1, GNB2, GNE, GNG12, GNL1, GNL2, GNL3L, GNS, GOLGA1, GOLGA2,
GOLGA3, GOLGA7, GOLGA7B, GOLGB1, GOLM1, GOLPH3, GON4L, GORASP2, GPAA1, GPAT4, GPATCH2L, GPATCH3, GPATCH4, GPATCH8, GPBP1L1, GPCPD1, GPD2, GPER1, GPHN, GPI, GPN2, GPR107, GPR108, GPR137B, GPR153,
GPR173, GPR176, GPR3, GPR83, GPRC5A, GPRC5B, GPRC5C, GPRIN1, GPSM1, GPSM3, GPT2, GPX8, GRAMD2B, GRB2, GRB7, GREM2, GRHPR, GRIN1, GRK2, GRK3, GRK6, GRN, GRPEL1, GRSF1, GRWD1,
GSK3A, GSK3B, GSN, GSPT1, GSR, GSTO2, GTF2A2, GTF2F1, GTF2H3, GTF2I, GTF2IRD1, GTF3C1, GTF3C2, GTF3C3, GTF3C4, GTF3C5, GTPBP1, GTPBP10, GTSE1, GYG1, GYS1, H1-0, H1-10, H2AC17, H2AC20,
H2AC21, H2AX, H2BC14, H2BC17, H2BC21, H4C11, H4C2, H6PD, HADHA, HADHB, HAPLN3, HAPSTR1, HARS2, HBEGF, HCFC1, HDAC2, HDAC4, HDAC5, HDAC6, HDAC7, HDGFL2, HDHD2, HDIP1, HDLBP, HEATR5B,
HEATR6, HECA, HECTD1, HECTD2, HECTD3, HECTD4, HECW2, HEG1, HELB, HELLS, HELZ, HELZ2, HERC1, HERC2, HERPUD1, HEXIM1, HEY1, HGSNAT, HIBADH, HIC2, HID1, HIF1A, HIF1AN, HINFP, HINT3,
HIP1, HIP1R, HIPK1, HIPK3, HIRA, HIVEP1, HIVEP2, HIVEP3, HK1, HK2, HLA-A, HLA-C, HLA-DRA, HLA-E, HLF, HM13, HMG20A, HMG20B, HMGA1, HMGA2, HMGB3, HMGCS1, HMGN4, HMGXB3, HMGXB4,
HMOX1, HMOX2, HNF1B, HNRNPA0, HNRNPA2B1, HNRNPA3, HNRNPK, HNRNPL, HNRNPR, HNRNPUL1, HOXA3, HPCAL1, HPS1, HR, HRH2, HROB, HS3ST3B1, HS6ST2, HS6ST3, HSD17B10, HSP90AB1, HSP90B1, HSPA12A, HSPA4, HSPA8,
HSPA9, HSPB1, HSPB7, HSPBP1, HSPD1, HSPG2, HTR3B, HTR7, HTT, HUWE1, HYCC2, IARS1, IARS2, IBTK, ICAM5, ICE1, ICMT, ID1, ID2, IDS, IER2, IER3, IER5L, IFFO2, IFI30,
IFITM1, IFNAR1, IFNAR2, IFRD2, IFT57, IGDCC4, IGF2BP1, IGF2BP2, IGF2BP3, IGF2R, IGFBP2, IGFBP3, IGFBP4, IGFBP5, IGFBPL1, IGSF3, IGSF8, IGSF9, IGSF9B, IKZF3, IL13RA1, IL17RA, IL17RD, IL2RB, IL4R,
IL6R, IL6ST, ILF2, ILF3, ILK, ILRUN, IMMT, IMP3, IMPA1, IMPDH1, INA, INAFM2, INCENP, INF2, ING2, ING4, INO80, INO80D, INO80E, INPP4A, INPP5J, INPPL1, INSR, INTS1, INTS11,
INTS5, INTU, IP6K1, IP6K2, IPCEF1, IPO11, IPO5, IPO7, IPO8, IPO9, IQCB1, IQCE, IQGAP1, IQGAP3, IQSEC1, IQSEC2, IRAK1, IRF2BP2, IRF2BPL, IRF3, IRF7, IRGQ, IRS1, IRS2, ISCA1,
ISCU, ISG20L2, ISYNA1, ITCH, ITGA2, ITGA5, ITGA6, ITGB4, ITGB5, ITIH3, ITM2C, ITPK1, ITPKB, ITPR3, ITPRID2, ITPRIP, ITPRIPL1, ITSN1, IVD, JADE1, JADE2, JAG1, JAG2, JAK1, JARID2,
JAZF1, JDP2, JMJD6, JMY, JOSD1, JPH1, JPT2, JTB, JUNB, JUND, JUP, KALRN, KANK1, KANK2, KANSL1, KANSL2, KANSL3, KAT14, KAT2A, KAT6A, KAT6B, KAT7, KBTBD11, KBTBD2, KBTBD4,
KBTBD6, KBTBD7, KCNG1, KCNH2, KCNH3, KCNK1, KCNMB4, KCNQ2, KCNQ3, KCTD1, KCTD10, KCTD12, KCTD13, KCTD15, KCTD17, KCTD20, KCTD3, KCTD5, KDELR1, KDM1A, KDM2B, KDM3A, KDM3B, KDM4B, KDM5B,
KDM5C, KDM6A, KDM6B, KHDC4, KHNYN, KHSRP, KIAA0040, KIAA0232, KIAA0319, KIAA0319L, KIAA0513, KIAA0930, KIAA1191, KIAA1217, KIAA1549, KIAA1671, KIAA2013, KIDINS220, KIF13B, KIF14, KIF18B, KIF1A, KIF1B, KIF1C, KIF20A,
KIF21B, KIF22, KIF26A, KIF2C, KIF3C, KIF5B, KIF5C, KIFAP3, KIFC1, KIRREL1, KLC2, KLF10, KLF11, KLF12, KLF16, KLF3, KLF4, KLF5, KLF6, KLF7, KLF9, KLHDC3, KLHL11, KLHL15, KLHL18,
KLHL20, KLHL22, KLHL24, KLHL26, KLHL29, KLHL36, KLHL42, KLHL8, KLHL9, KLK6, KMT2A, KMT2B, KMT2D, KMT5B, KNDC1, KNOP1, KPNA1, KPNA4, KPNA6, KPNB1, KREMEN1, KRIT1, KRR1, KRT10, KRT19,
KRT7, KRT8, KSR1, KTI12, KTN1, KXD1, KYAT1, L1CAM, L3MBTL2, LAD1, LAMA5, LAMB2, LAMB3, LAMC1, LAMC2, LAMP1, LAMP2, LAMTOR4, LARP1, LARP4B, LARP6, LARS1, LARS2, LAT2, LATS1,
LATS2, LBHD1, LBR, LCLAT1, LCP1, LDAH, LDB1, LDLR, LDLRAP1, LEMD2, LEMD3, LENG8, LETM1, LGALS3BP, LGR4, LHFPL2, LHFPL4, LHFPL5, LHX2, LIF, LIFR, LIG1, LIG4, LIMA1, LIMK2,
LINS1, LIPE, LITAF, LLGL1, LLGL2, LMAN2L, LMBR1, LMBR1L, LMBRD2, LMNB2, LMO4, LMO7, LMTK1, LMTK2, LMTK3, LNPEP, LNPK, LNX1, LOC112694756, LOC128125822, LONP1, LONRF2, LPAR1, LPCAT1, LPCAT4,
LPIN1, LPIN2, LPIN3, LPP, LRATD2, LRBA, LRCH3, LRCH4, LRFN1, LRFN4, LRIG2, LRP1, LRP10, LRP5, LRP6, LRP8, LRPAP1, LRRC1, LRRC41, LRRC57, LRRC58, LRRC59, LRRC61, LRRC8A, LRRFIP1,
LRRK1, LRRN1, LRSAM1, LRWD1, LSG1, LSM14B, LSM3, LSM4, LSR, LSS, LTAP1, LTBP2, LTBP3, LTBP4, LTO1, LTV1, LUC7L, LUC7L2, LURAP1L, LUZP1, LY6G5C, LYPD3, LYPD5, LYSMD1, LYSMD3,
LZTR1, LZTS2, LZTS3, M6PR, MACF1, MACROH2A1, MAD2L1BP, MADD, MAFG, MAFK, MAGEC1, MAGED1, MAGI1, MAL2, MAML1, MAML2, MAML3, MAMLD1, MAN1A1, MAN1B1, MAN2A2, MAN2B1, MAN2B2, MANEA, MANEAL,
MAP1B, MAP1S, MAP2K1, MAP2K3, MAP2K4, MAP2K7, MAP3K1, MAP3K10, MAP3K11, MAP3K12, MAP3K2, MAP3K3, MAP3K4, MAP3K6, MAP3K7, MAP4, MAP4K2, MAP4K4, MAP7D1, MAP7D2, MAPK1, MAPK11, MAPK1IP1L, MAPK3, MAPK7,
MAPK8, MAPK8IP1, MAPK8IP2, MAPK8IP3, MAPKBP1, MAPRE1, MAPRE2, MAPRE3, MAPT, MARCHF2, MARCHF3, MARCHF5, MARCHF6, MARCHF8, MARF1, MARK2, MARK3, MARS1, MARVELD1, MARVELD2, MAST1, MAST2, MAST3, MAST4, MAT2A,
MAT2B, MATCAP1, MAVS, MAZ, MB21D2, MBD2, MBD3, MBD4, MBD6, MBNL1, MBNL2, MBOAT2, MBOAT7, MBP, MBTPS1, MC1R, MCFD2, MCL1, MCM2, MCM3, MCM3AP, MCM6, MCM7, MCM8, MCMBP,
MDC1, MDFI, MDK, MDM2, MDN1, MED1, MED10, MED12, MED13, MED13L, MED14, MED15, MED17, MED19, MED22, MED23, MED24, MED25, MED28, MED29, MED9, MEF2C, MEF2D, MEGF8, MEGF9,
MELK, MEN1, MEST, MET, METAP1, METAP2, METRN, METTL1, METTL16, METTL8, MEX3A, MEX3B, MEX3D, MFF, MFGE8, MFHAS1, MFN2, MFSD12, MFSD2A, MGA, MGAT1, MGAT3, MGAT4B, MGAT5, MGAT5B,
MGLL, MIA3, MICAL2, MICAL3, MICALL1, MICB, MICU1, MID1, MID1IP1, MIDEAS, MIDN, MIEF1, MIEF2, MIEN1, MIER1, MIER2, MIER3, MINK1, MINPP1, MIS12, MITF, MKI67, MKKS, MKRN1, MLEC,
MLF2, MLLT1, MLLT10, MLLT6, MLST8, MLXIP, MLXIPL, MLYCD, MMAB, MMACHC, MMGT1, MMP14, MMP9, MMS22L, MN1, MNT, MOB1A, MOB3A, MOCOS, MOCS2, MOGS, MON1A, MON1B, MON2, MORF4L1,
MORF4L2, MOV10, MPDU1, MPHOSPH9, MPI, MPP2, MPRIP, MPZL1, MPZL2, MRGBP, MRI1, MROH1, MRPL10, MRPL14, MRPL16, MRPL17, MRPL33, MRPL35, MRPL38, MRPL42, MRPL43, MRPL47, MRPL50, MRPL52, MRPS10,
MRPS15, MRPS18A, MRPS18B, MRPS2, MRPS26, MRPS27, MRPS34, MRPS35, MRPS7, MRTFA, MRTFB, MSANTD7, MSH2, MSH3, MSH6, MSI1, MSI2, MSL1, MSL2, MSMO1, MSRB2, MSX2, MT-ATP8, MT-CYB, MT-ND2,
MTA2, MTCH2, MTCL2, MTDH, MTF1, MTF2, MTHFD1L, MTHFR, MTLN, MTMR10, MTMR12, MTMR3, MTMR4, MTMR6, MTNAP1, MTOR, MTR, MTRR, MTSS2, MTURN, MTUS1, MUC5B, MUL1, MVK, MVP,
MXD1, MXD4, MXI1, MYADM, MYCBP2, MYD88, MYH10, MYH9, MYL12A, MYL12B, MYL9, MYLK, MYO18A, MYO19, MYO1C, MYO1D, MYO1E, MYO5A, MYO5C, MYO6, MYO9B, MYOF, MYORG, MYPN, MYPOP,
MYRF, MZT2A, MZT2B, N4BP3, NAA25, NAA30, NAA50, NACC1, NACC2, NADK, NAF1, NAGK, NAGLU, NAGPA, NAMPT, NANP, NAP1L1, NAP1L4, NAPA, NAPB, NARF, NARS1, NARS2, NAT10, NAT9,
NAV1, NAV2, NAXD, NAXE, NBEAL2, NBR1, NCAPG, NCAPH, NCAPH2, NCBP1, NCBP3, NCDN, NCK2, NCKAP1, NCKAP5L, NCKIPSD, NCOA1, NCOA3, NCOA4, NCOA6, NCOR1, NCOR2, NCR3LG1, NCS1, NDC1,
NDC80, NDFIP2, NDOR1, NDRG1, NDRG3, NDST1, NDUFA13, NDUFA9, NDUFAF4, NDUFB4, NDUFB5, NDUFB8, NDUFC2, NDUFS1, NDUFV2, NECAB3, NECTIN2, NECTIN3, NEDD4L, NEDD8, NEDD9, NEK6, NEK7, NEK9, NELFA,
NELFCD, NEMP1, NEMP2, NEO1, NES, NET1, NETO2, NEURL1B, NEURL4, NEXMIF, NF1, NF2, NFATC2, NFATC2IP, NFATC3, NFATC4, NFE2L1, NFIA, NFIB, NFIL3, NFIX, NFKB1, NFKB2, NFKBIL1, NFRKB,
NFYA, NHERF2, NHLRC2, NHLRC3, NHP2, NHS, NHSL3, NIBAN2, NID1, NIF3L1, NIPA1, NIPAL2, NIPBL, NIPSNAP1, NIT1, NIT2, NKAP, NKD1, NKTR, NKX6-1, NLGN2, NLK, NLN, NLRC5, NLRX1,
NMD3, NMT1, NOC3L, NOL4L, NOL8, NOL9, NOLC1, NONO, NOP2, NOP56, NOP9, NOTCH2, NOTCH3, NOVA2, NPAS2, NPAS3, NPAT, NPC1, NPDC1, NPEPL1, NPEPPS, NPLOC4, NPRL3, NPTN, NPTXR,
NR1D2, NR1H2, NR2C2, NR2F1, NR2F2, NR2F6, NR3C1, NR4A1, NR4A2, NR4A3, NR6A1, NRARP, NRBP1, NRBP2, NRDC, NRDE2, NRF1, NRGN, NRM, NRP1, NRP2, NRXN1, NSD1, NSD2, NSD3,
NSF, NSL1, NSMF, NSUN4, NT5C2, NT5C3B, NT5DC2, NTN1, NUAK1, NUB1, NUCB2, NUCKS1, NUDCD3, NUDT16, NUDT16L1, NUDT3, NUDT4, NUFIP2, NUMA1, NUMB, NUP153, NUP155, NUP160, NUP188, NUP205,
NUP210, NUP214, NUP50, NUP58, NUP62, NUP88, NUP93, NUP98, NUSAP1, NXF1, NXPH4, NYNRIN, OAS3, OAZ1, OAZ2, OBI1, OCEL1, OCLN, ODC1, ODF2, OGA, OGDH, OGFR, OGFRL1, OGT,
OLFML1, OPLAH, ORMDL1, ORMDL3, OS9, OSBP, OSBPL10, OSBPL3, OSBPL6, OSMR, OST4, OTUB1, OTUD1, OTUD3, OTUD5, OTUD7B, OTX1, OXR1, OXSR1, P2RX4, P3H4, P4HB, PA2G4, PABPC3, PABPC4,
PABPN1, PACS1, PACS2, PACSIN1, PACSIN2, PAFAH1B1, PAG1, PAICS, PAIP2B, PAK1, PAK2, PAK3, PAK4, PAK5, PAK6, PALLD, PALM, PALM2AKAP2, PALS1, PAM, PAN2, PANK2, PANK3, PANK4, PANX1,
PANX2, PAPOLA, PAPOLG, PAPSS2, PAQR4, PAQR7, PARD3, PARM1, PARN, PARP2, PATL1, PATZ1, PAX9, PAXX, PBRM1, PBX1, PBXIP1, PCBP1, PCDH1, PCDH7, PCDHA9, PCDHGA12, PCDHGB5, PCDHGB7, PCGF2,
PCGF3, PCID2, PCIF1, PCLO, PCM1, PCMT1, PCNP, PCNX1, PCNX2, PCNX4, PCYT2, PDAP1, PDCD11, PDCD6IP, PDCD7, PDE2A, PDE3A, PDE3B, PDE4A, PDE4B, PDE4D, PDE4DIP, PDE7A, PDGFA, PDGFB,
PDHX, PDIA3, PDK2, PDK3, PDLIM1, PDLIM2, PDLIM5, PDLIM7, PDPK1, PDS5A, PDS5B, PDXK, PDZD2, PDZD8, PEA15, PEAK1, PEF1, PEG10, PELI1, PELI3, PELP1, PER1, PES1, PEX11B, PEX14,
PEX19, PEX26, PEX6, PFAS, PFKFB3, PFKL, PFN1, PFN2, PGAM5, PGAP6, PGBD5, PGLS, PGM2L1, PGP, PGPEP1, PGRMC2, PHACTR1, PHACTR2, PHACTR4, PHAF1, PHB1, PHC2, PHC3, PHETA1, PHF10,
PHF12, PHF2, PHF20, PHF20L1, PHF23, PHF3, PHF5A, PHF6, PHF8, PHGDH, PHKA1, PHKB, PHLDA1, PHLDB1, PHLDB2, PHLPP1, PHLPP2, PHRF1, PHYKPL, PI4KB, PIAS1, PIAS2, PIAS3, PIAS4, PICALM,
PICK1, PIEZO1, PIGG, PIGM, PIGO, PIGQ, PIGS, PIGT, PIGU, PIK3C2B, PIK3C3, PIK3CA, PIK3R1, PIK3R2, PIK3R4, PIKFYVE, PIM1, PIM2, PIM3, PIN1, PINK1, PIP4K2A, PIP4K2B, PIP4K2C, PIP4P1,
PIP5K1C, PITHD1, PITPNA, PITPNB, PITPNC1, PITPNM2, PITPNM3, PJA2, PKD1, PKDCC, PKIA, PKMYT1, PKN2, PKP1, PKP3, PLA2G6, PLAAT3, PLAGL1, PLAGL2, PLAU, PLAUR, PLBD2, PLCB1, PLCB3, PLCE1,
PLCG1, PLCXD1, PLD2, PLEC, PLEKHA1, PLEKHA2, PLEKHA6, PLEKHA7, PLEKHG2, PLEKHG3, PLEKHM1, PLEKHM2, PLEKHO2, PLK2, PLP2, PLPPR2, PLXNA1, PLXNA3, PLXNB1, PLXNB2, PLXNB3, PLXNC1, PLXND1, PMEPA1, PMF1,
PML, PMP22, PMPCA, PMVK, PNCK, PNISR, PNPLA2, PNPLA4, PNPLA6, PNPO, PNRC1, PODXL, PODXL2, POFUT1, POFUT2, POGK, POGZ, POLA1, POLD2, POLDIP2, POLDIP3, POLE, POLE3, POLG, POLH,
POLK, POLL, POLQ, POLR1A, POLR1B, POLR1G, POLR2B, POLR2C, POLR2E, POLR2H, POLR2J, POLR3A, POLR3B, POLR3D, POLRMT, POM121, POM121C, POMGNT1, POMK, POMT1, POMT2, POU2F1, PPAN, PPARA, PPARD,
PPARGC1B, PPDPF, PPFIA1, PPFIBP1, PPHLN1, PPIB, PPID, PPIF, PPIG, PPIL1, PPIL2, PPIL4, PPIP5K1, PPM1D, PPM1F, PPM1G, PPM1K, PPP1CC, PPP1R10, PPP1R11, PPP1R12A, PPP1R12B, PPP1R13B, PPP1R13L, PPP1R14B,
PPP1R15A, PPP1R15B, PPP1R18, PPP1R26, PPP1R35, PPP1R37, PPP1R3C, PPP1R8, PPP1R9B, PPP2CA, PPP2CB, PPP2R1A, PPP2R1B, PPP2R2A, PPP2R5B, PPP2R5C, PPP2R5D, PPP3CA, PPP4R3A, PPP4R3B, PPP5C, PPP6C, PPP6R1, PPRC1, PPT1,
PPT2, PPTC7, PPWD1, PRAF2, PRAG1, PRC1, PRDM1, PRDM15, PRDM16, PRDM2, PRDM4, PRDM6, PRDX2, PRDX3, PREB, PREPL, PRICKLE1, PRKAA1, PRKAA2, PRKAB2, PRKAG1, PRKAR1A, PRKAR1B, PRKAR2A, PRKCA,
PRKCE, PRKCSH, PRKDC, PRKRA, PRMT2IP, PRNP, PROM2, PROSER1, PROSER3, PRP4K, PRPF19, PRPF31, PRPF38A, PRPF4, PRPF8, PRR11, PRR12, PRR13, PRR14L, PRR36, PRR5-ARHGAP8, PRR7, PRRC1, PRRC2A, PRRC2C,
PRRT1, PRRT4, PRSS22, PRSS3, PRSS8, PRTG, PRUNE1, PRUNE2, PRX, PRXL2B, PSAP, PSD, PSD4, PSEN1, PSENEN, PSIP1, PSKH1, PSMA7, PSMB2, PSMB4, PSMB6, PSMC3, PSMC4, PSMD1, PSMD10,
PSMD11, PSMD13, PSMD2, PSMD3, PSMD5, PSME3, PSME4, PSPC1, PTAR1, PTBP1, PTBP2, PTBP3, PTCH1, PTCH2, PTDSS1, PTDSS2, PTGFRN, PTGR1, PTGS2, PTK2, PTK2B, PTP4A2, PTPA, PTPN11, PTPN12,
PTPN13, PTPN14, PTPN18, PTPN23, PTPN3, PTPN9, PTPRA, PTPRC, PTPRF, PTPRG, PTPRK, PTTG1, PTTG1IP, PUM1, PUM2, PURA, PURB, PUS7L, PWWP2A, PWWP2B, PWWP3A, PXDN, PXMP4, PXN, PXYLP1,
PYCR1, PYCR2, PYGB, PYGO2, QKI, QPCTL, QRICH1, QSER1, QSOX1, QSOX2, QTMAN, R3HDM1, R3HDM2, R3HDM4, RAB10, RAB11B, RAB11FIP1, RAB11FIP2, RAB11FIP4, RAB1B, RAB21, RAB23, RAB25, RAB2A, RAB2B,
RAB30, RAB34, RAB35, RAB3A, RAB3B, RAB40C, RAB5B, RAB5C, RAB5IF, RAB6A, RAB7A, RAB8A, RABEP1, RABGAP1, RABIF, RABL6, RACGAP1, RAD1, RAD21, RAD23A, RAD23B, RAD54L2, RADIL, RAE1, RAF1,
RAI1, RAI14, RALGAPB, RALGDS, RALY, RANBP1, RANBP10, RANBP2, RANGAP1, RAP1A, RAP1GAP, RAP1GAP2, RAP1GDS1, RAP2B, RAPGEF1, RAPGEF2, RAPGEF5, RAPH1, RARA, RARG, RASA1, RASAL2, RASL10B, RASSF5, RB1CC1,
RBBP5, RBBP6, RBBP7, RBFOX2, RBM10, RBM12, RBM12B, RBM14, RBM18, RBM19, RBM22, RBM23, RBM25, RBM26, RBM27, RBM28, RBM33, RBM38, RBM47, RBM48, RBMS1, RBMS2, RBPJ, RBPMS2, RBSN,
RC3H1, RC3H2, RCBTB1, RCC1, RCC2, RCOR1, RCOR3, RDH10, RDH11, RECQL4, RECQL5, REEP2, REEP3, REEP4, REEP5, REL, RELA, REPIN1, RERE, RESF1, RETREG2, RETREG3, REV3L, RFFL, RFT1,
RFWD3, RFX1, RFX5, RFX7, RFXANK, RGL2, RGMA, RGMB, RGP1, RGS16, RGS3, RGS5, RHBDD1, RHBDL3, RHEBL1, RHOB, RHOBTB2, RHOC, RHOD, RHOG, RHOT2, RIC1, RIC8A, RICTOR, RIF1,
RIMOC1, RIMS3, RIMS4, RIN1, RIN3, RING1, RIOX1, RIOX2, RIPK1, RITA1, RLF, RLIM, RMDN3, RMND5A, RMP24, RMP64, RNF10, RNF11, RNF111, RNF113A, RNF122, RNF123, RNF139, RNF14, RNF144B,
RNF145, RNF157, RNF168, RNF182, RNF19A, RNF213, RNF214, RNF216, RNF217, RNF220, RNF24, RNF25, RNF26, RNF31, RNF34, RNF4, RNF40, RNF41, RNF43, RNF44, RNF5, RNFT1, RNGTT, RNPEP, ROBO1,
RORA, RPA3, RPAP1, RPF1, RPL13, RPL18A, RPL22L1, RPL26L1, RPL32, RPL35A, RPL36, RPL37A, RPL4, RPL5, RPL8, RPN1, RPN2, RPP14, RPRD1A, RPRD2, RPS14, RPS2, RPS23, RPS28, RPS29,
RPS6KA2, RPS6KA3, RPS6KA4, RPS6KA5, RPS6KB2, RPS6KC1, RPTOR, RPUSD1, RPUSD3, RRAGC, RRAS, RRAS2, RRBP1, RREB1, RRM2, RRP12, RRP15, RRP1B, RRP7A, RSAD1, RSBN1L, RSF1, RSL1D1, RSRC2, RTF1,
RTL10, RTL8C, RTN3, RTN4RL2, RTTN, RUBCN, RUNDC1, RUSC1, RUSC2, RUSF1, RXRA, RXRB, RYBP, RYR1, S100A16, S100PBP, S1PR2, S1PR3, SAAL1, SACK1H, SACS, SAE1, SALL2, SAMD1, SAMD10,
SAMD4A, SAMD4B, SAMSN1, SAP30L, SAPCD2, SAR1A, SARS1, SASH1, SATB2, SBF2, SBNO1, SBNO2, SC5D, SCAF1, SCAF11, SCAF4, SCAF8, SCAMP1, SCAMP2, SCAMP3, SCAMP4, SCAMP5, SCAP, SCARB2, SCG2,
SCML1, SCN1B, SCN8A, SCNM1, SCNN1A, SCO1, SCRIB, SCRN1, SCYL2, SDC1, SDC3, SDC4, SDE2, SDHAF1, SDR39U1, SDR42E1, SEC13, SEC14L1, SEC16A, SEC22C, SEC23B, SEC23IP, SEC24B, SEC24C, SEC24D,
SEC31A, SEC61A1, SEC61A2, SEC62, SECISBP2L, SEH1L, SEL1L3, SELENBP1, SELENOI, SELENOK, SELENOT, SEMA3C, SEMA3G, SEMA4A, SEMA4C, SEMA4D, SEMA4F, SEMA4G, SEMA6A, SEMA6B, SEMA6C, SEMA7A, SENP1, SENP2, SENP3,
SENP5, SEPTIN2, SEPTIN5, SEPTIN7, SEPTIN9, SERF2, SERINC1, SERINC3, SERPINA1, SERPINB1, SERPINE1, SERPINE2, SERPING1, SERPINH1, SERTAD1, SERTAD3, SESN1, SESN3, SESTD1, SETD1A, SETD1B, SETD2, SETD5, SETDB1, SETX,
SEZ6L2, SF1, SF3A1, SF3A3, SF3B1, SF3B2, SF3B4, SFMBT1, SFMBT2, SFN, SFPQ, SFSWAP, SFT2D2, SFXN2, SFXN3, SGK1, SGSM2, SGSM3, SGTA, SH2B1, SH2B3, SH2D3C, SH3BGRL3, SH3BP2, SH3BP4,
SH3BP5L, SH3GL1, SH3GL2, SH3PXD2A, SH3RF1, SHANK1, SHANK2, SHANK3, SHARPIN, SHC1, SHISA5, SHISA7, SHISAL1, SHOC2, SHROOM1, SHROOM3, SIAH2, SIDT2, SIK2, SIK3, SIN3A, SIN3B, SIPA1L1, SIPA1L2, SIPA1L3,
SIRPA, SIRT2, SIX4, SIX5, SKA1, SKI, SKIC2, SLAIN2, SLAMF7, SLC12A4, SLC12A5, SLC12A6, SLC12A7, SLC15A4, SLC16A2, SLC16A3, SLC19A2, SLC1A1, SLC1A3, SLC1A4, SLC1A5, SLC22A17, SLC22A23, SLC22A5, SLC23A2,
SLC25A1, SLC25A11, SLC25A13, SLC25A14, SLC25A19, SLC25A22, SLC25A25, SLC25A28, SLC25A3, SLC25A36, SLC25A37, SLC25A39, SLC25A42, SLC25A44, SLC26A6, SLC29A1, SLC29A2, SLC2A1, SLC2A3, SLC2A4RG, SLC2A8, SLC30A7, SLC30A9, SLC31A1, SLC33A2,
SLC35A2, SLC35A4, SLC35B2, SLC35C1, SLC35E1, SLC35E3, SLC35F5, SLC35F6, SLC35H1, SLC36A1, SLC38A1, SLC38A10, SLC38A12, SLC38A2, SLC38A5, SLC38A7, SLC38A9, SLC39A1, SLC39A13, SLC39A3, SLC39A6, SLC3A2, SLC41A1, SLC41A3, SLC43A1,
SLC43A2, SLC44A1, SLC44A2, SLC44A5, SLC45A1, SLC45A3, SLC45A4, SLC4A2, SLC50A1, SLC52A2, SLC5A3, SLC5A6, SLC61A1, SLC68A1, SLC6A17, SLC6A6, SLC6A9, SLC71A2, SLC75A1, SLC7A1, SLC7A11, SLC7A2, SLC7A6, SLC7A8, SLC9A1,
SLC9A3, SLC9A7, SLC9A8, SLC9D1, SLCO2A1, SLCO4A1, SLF2, SLFN5, SLIT2, SLITRK5, SLK, SLU7, SMAD1, SMAD2, SMAD3, SMAD4, SMAD5, SMAD6, SMAD7, SMAD9, SMAGP, SMAP1, SMARCA2, SMARCA4, SMARCA5,
SMARCB1, SMARCC1, SMARCC2, SMARCD1, SMARCD2, SMARCD3, SMC1A, SMC2, SMC3, SMC4, SMG5, SMG6, SMG7, SMG8, SMIM10L2A, SMIM29, SMIM3, SMO, SMPD1, SMPD4, SMS, SMURF1, SMURF2, SMYD5, SNAI1,
SNAP29, SNAP47, SNAPC3, SNAPC4, SND1, SNIP1, SNPH, SNRNP200, SNRNP40, SNRNP70, SNRPA, SNRPB, SNRPC, SNRPD1, SNRPF, SNTB1, SNU13, SNX11, SNX12, SNX15, SNX19, SNX27, SNX3, SNX33, SNX5,
SOBP, SOCS3, SOCS4, SOCS5, SOCS7, SOD1, SON, SORBS1, SORBS3, SORL1, SORT1, SOS1, SOS2, SOWAHA, SOWAHC, SOX11, SOX12, SOX13, SOX4, SOX6, SOX9, SP1, SP2, SP3, SPAG1,
SPAG5, SPAG7, SPATA13, SPATA20, SPATA6, SPATS2, SPATS2L, SPECC1, SPECC1L, SPEG, SPEN, SPHK2, SPIN1, SPINDOC, SPIRE1, SPN, SPOCK2, SPOPL, SPPL3, SPR, SPRED2, SPRY1, SPRY2, SPRY4, SPRYD4
